Phosphorus
Homo sapiens, Harmonizome dataset dbGAP Gene-Trait Associations

Set type: trait
Association: gene-trait associations curated from genetic association studies
Measurement: genetic association by data aggregation from genome-wide association and other genetic association studies

Genes (10):
- IP6K3 (inositol hexakisphosphate kinase 3)
- CSTA (cystatin A)
- FERRY3 (FERRY endosomal RAB5 effector complex subunit 3)
- ELMO1 (engulfment and cell motility 1)
- GALNTL6 (polypeptide N-acetylgalactosaminyltransferase like 6)
- DEPDC1 (DEP domain containing 1)
- DAB2IP (DAB2 interacting protein)
- ERC2 (ELKS/RAB6-interacting/CAST family member 2)
- RPL31P44 (ribosomal protein L31 pseudogene 44)
- MDGA2 (MAM domain containing glycosylphosphatidylinositol anchor 2)
